Disease: Lymphatic Malformation 8
Species: Rattus norvegicus
Database: Rat Genome Database disease ontology annotations
Identifier: DOID:9006957
Synonyms: LMPHM8
Parent terms: is a hereditary lymphedema; is a Hydrops Fetalis
Evidence codes: ISO sequence orthology

Genes annotated directly (1):
- Calcrl (calcitonin receptor like receptor): ISO from OMIM
